Organism: Homo sapiens
Source: Harmonizome dataset GO Biological Process Annotations 2015
Set type: biological process

Genes (1653):
A2M AAAS ABAT ABCA1 ABCA12 ABCC4 ABCD1 ABCG1 ABRA ACACA ACACB ACD ACR ACTN1 ACTN2 ACTN4 ACTR2 ACTR3 ACVR2B ADM ADORA1 ADORA3 ADRA1A ADRB2 AGAP3
AGFG1 AGT AGTR2 AHCYL1 AIM2 AIP AKAP12 AKAP13 AKAP3 AKAP5 AKAP6 AKR1C3 AKT1 AKT2 AKTIP ALB ALDH5A1 ALDOA ALKBH5 ALMS1 ALS2 ALYREF AMN AMPH ANK1
ANK2 ANK3 ANKFY1 ANKRD27 ANKRD50 ANKRD54 ANP32A ANXA1 ANXA2 ANXA3 AP1B1 AP1G1 AP1G2 AP1M1 AP1M2 AP1S1 AP1S2 AP1S3 AP2A1 AP2A2 AP2B1 AP2M1 AP2S1 AP3B1 AP3B2
AP3D1 AP3M1 AP3M2 AP3S1 AP3S2 AP4B1 AP4E1 AP4M1 AP5B1 AP5M1 AP5S1 AP5Z1 APBA1 APOA1 APOE APP APPBP2 AQP1 ARCN1 ARF1 ARFGAP1 ARFGAP3 ARFGEF1 ARFGEF2 ARFIP1
ARFRP1 ARHGAP21 ARHGAP44 ARHGEF2 ARL1 ARL3 ARL4C ARL4D ARL6 ARL6IP1 ARRB1 ARSB ASIC3 ASIP ASPSCR1 ATG14 ATG3 ATG4A ATG4B ATG4C ATG4D ATL2 ATL3 ATOX1 ATP10A
ATP10B ATP10D ATP1B1 ATP2A2 ATP2B4 ATP2C1 ATP5F1A ATP5F1B ATP5F1C ATP5F1D ATP5F1E ATP5MC1 ATP5MC2 ATP5MC3 ATP5ME ATP5MF ATP5MG ATP5PB ATP5PD ATP5PF ATP5PO ATP7B ATP9A ATP9B ATXN1
AXIN1 AXL BAIAP3 BAX BBS1 BBS12 BBS2 BBS4 BBS5 BBS7 BCAP29 BCAP31 BCL3 BCL6 BDNF BECN1 BECN2 BET1 BET1L BHLHA15 BICD1 BICD2 BICDL1 BID BLOC1S1
BLOC1S2 BLOC1S3 BLOC1S4 BLOC1S5 BLOC1S6 BLZF1 BMAL1 BRPF3 BRSK1 BRSK2 BSG BTK BTN3A1 BTN3A2 BUD13 C2CD4A C2CD4B C2CD5 CACFD1 CACNA1A CACNA1B CACNA1C CACNB1 CACNG1 CADPS
CALR CALU CAMK1 CAMK2G CAMK4 CANX CAP1 CARTPT CBLB CBLN1 CBLN4 CCDC22 CCDC93 CCHCR1 CCL19 CCL21 CCL3 CCL5 CCL8 CCN2 CCNB1 CCR1 CCR5 CCR7 CCS
CD209 CD24 CD36 CD40LG CD63 CD74 CD9 CDC23 CDC37 CDC40 CDC42 CDC42BPA CDCA5 CDCA8 CDK16 CDK5 CDK5RAP2 CDX2 CENPA CENPE CENPF CEP131 CEP55 CEP57 CERT1
CFD CFL1 CHAT CHCHD4 CHERP CHGA CHI3L1 CHIC2 CHM CHML CHMP1A CHMP1B CHMP2A CHMP2B CHMP4A CHMP4B CHMP4C CHMP5 CHMP6 CHMP7 CHP1 CHTOP CILK1 CITED1 CKLF
CLASP1 CLEC4M CLINT1 CLIP1 CLN3 CLTA CLTB CLTC CLTCL1 CLU CNIH4 CNTNAP1 COG1 COG2 COG3 COG4 COG5 COG6 COG7 COMMD1 COPA COPB1 COPB2 COPE COPG1
COPG2 COPS5 COPZ1 COPZ2 CORO1A COX18 CPLANE2 CPLX1 CPLX2 CPLX3 CPLX4 CPSF1 CPSF2 CPSF3 CPT1A CPT1B CPT2 CREB3L2 CRHBP CRHR1 CSE1L CSPG5 CTNNB1 CTSA CTTN
CUL3 CXCL10 CYB5R4 CYTH3 DAG1 DCLK1 DCTN1 DCTN2 DCTN4 DDC DDIT3 DDOST DDX19B DDX25 DDX39A DDX39B DENND1A DENND2A DENND3 DENND5A DERL1 DERL2 DHX38 DLGAP5 DMAC2L
DMTN DNAJC19 DNAJC27 DNAJC5 DNAJC6 DNLZ DNM2 DOC2A DOC2B DOP1B DPY30 DPYSL2 DRD1 DRD2 DTNBP1 DUSP16 DVL1 DYNC1H1 DYNC1I1 DYNC2H1 DYNLT1 EDN1 EDN3 EEA1 EGF
EGR2 EHD1 EHD2 EHD3 EHD4 EIF2AK3 EIF2D EIF4E EIF5A EIF6 EMP2 ENAH ENG ENTR1 ENY2 EPG5 EPS15 EQTN ERBIN ERC1 ERGIC1 ERO1A ERP29 ESPL1 EVI5
EXOC1 EXOC2 EXOC3 EXOC3L1 EXOC3L2 EXOC3L4 EXOC5 EXOC7 EYA1 F13A1 F2R F2RL1 F5 F8 FAM3B FBXO22 FBXO7 FCER1A FCER1G FEZ1 FFAR1 FFAR4 FGA FGB FGF10
FGF2 FGF7 FGF9 FGFR2 FGG FHIP1B FIS1 FKBP1A FKBP1B FLNA FLVCR1 FMN2 FN1 FNBP1L FOXP1 FTH1 FTL FURIN FYB1 FYCO1 FYRD1 FYTTD1 FZD4 GABARAP GABARAPL2
GAD1 GAD2 GAL GAS6 GATA3 GBF1 GCC1 GCC2 GCGR GCKR GDAP1 GEM GFER GGA1 GGA2 GGA3 GHRH GHRHR GHRL GHSR GIPC1 GLE1 GLRA1 GLRB GLS
GLS2 GNPTAB GOLGA1 GOLGA3 GOLGA4 GOLGA5 GOLGA7 GOLPH3 GOPC GOSR1 GOSR2 GPAM GPD1 GPIHBP1 GPR119 GPR143 GPRASP1 GPSM2 GRIK2 GRIK5 GRM2 GRM4 GRPEL1 GRPEL2 GSK3B
HABP4 HAP1 HCK HDAC6 HERC2 HES1 HGF HGS HGSNAT HHEX HID1 HIF1A HIKESHI HMGXB4 HNF1B HNRNPA1 HOMER3 HOOK1 HOOK2 HOOK3 HPS1 HPS4 HRG HRH3 HSP90AA1
HSPA4 HSPA5 HSPA8 HSPA9 HTATIP2 HTR2A HTR2B HTR2C HTT IBTK ICMT IFIT1 IFNG IFT122 IFT140 IFT20 IFT22 IFT27 IFT43 IFT46 IFT52 IFT54 IFT56 IFT57 IFT70A
IFT70B IFT74 IFT81 IGF1 IGF2 IKBKG IL1RN IL6 ILDR2 ING1 INHBA INPP5K INSC IPO11 IPO13 IPO4 IPO5 IPO7 IPO8 IPO9 ITGA2B ITGB1 ITGB3 ITPR1 ITPR3
ITSN1 JAGN1 JAK2 JAK3 JPH1 JPH2 JPH3 JPH4 JUN KASH5 KATNB1 KCNIP3 KDELR1 KDELR2 KIDINS220 KIF13A KIF13B KIF14 KIF16B KIF18A KIF1A KIF1B KIF1C KIF22 KIF2C
KIF3A KIF3B KIF3C KIF4A KIF5A KIF5B KIF5C KIFAP3 KIFBP KIFC1 KIT KLC1 KLC2 KLC3 KLHL12 KLHL20 KLRF2 KNG1 KPNA1 KPNA2 KPNA3 KPNA4 KPNA5 KPNA6 KPNA7
KPNB1 KRT18 LAMP1 LAMP2 LAT LAT2 LAX1 LCA5 LCK LCN2 LCP2 LDLRAP1 LEFTY2 LEP LGI3 LILRB1 LIN7A LIN7B LIN7C LLGL1 LLGL2 LMAN1 LMAN2 LMAN2L LMF1
LMNA LMTK2 LONP2 LRBA LRP6 LRPPRC LSG1 LTBP2 LTBP4 LY6E LYN LYST LZTS2 M6PR MACF1 MAFA MAGI2 MAGOH MALT1 MAOA MAP1B MAP1S MAP2K1 MAP4 MAPK1
MAPK9 MAPT MC4R MCM3AP MCOLN1 MCU MCUB MCUR1 MECP2 MERTK MFF MFN2 MGARP MGRN1 MIA3 MICAL3 MICALL1 MICALL2 MICU1 MICU2 MILR1 MKKS MLH1 MLPH MLX
MLXIP MMRN1 MOAP1 MON2 MOS MPC1 MPC1L MPC2 MPPE1 MREG MRGPRX2 MRPL18 MS4A2 MT-ATP6 MT-ATP8 MT3 MTERF4 MTM1 MTX1 MTX2 MTX3 MYADM MYBBP1A MYH10 MYH9
MYL12A MYO10 MYO18A MYO1B MYO1C MYO1D MYO1F MYO1G MYO5A MYO6 MYO7A MYRIP NAGPA NAPA NAPB NAPG NBAS NBEA NBEAL2 NCBP1 NCBP2 NCF1 NCKIPSD NDC80 NDE1
NDEL1 NDUFA13 NECAB3 NECTIN2 NEDD4 NEFL NEFM NEMF NEUROD1 NFKBIA NGFR NISCH NKD2 NLGN1 NLRC4 NLRP3 NMD3 NME7 NMT2 NOC2L NOD2 NOL3 NOL6 NOP58 NOTCH1
NOTCH2 NOX5 NPC1 NPC2 NPFF NPM1 NPTX1 NRBP1 NRXN1 NRXN2 NRXN3 NSF NSMAF NSRP1 NTN1 NTRK2 NUDT4 NUMA1 NUP107 NUP133 NUP153 NUP155 NUP160 NUP205 NUP214
NUP42 NUP50 NUP54 NUP58 NUP62 NUP93 NUP98 NUS1 NUSAP1 NUTF2 NXF1 NXF3 NXF5 NXT1 OGA OLFM2 OPA1 OPHN1 OPRD1 OPTN OR1D2 OS9 OSBPL5 OTOF P2RX1
P2RX7 PABPN1 PACS1 PACS2 PACSIN1 PAFAH1B1 PAK1 PALM PAM16 PAN3 PARD3 PAX6 PCLO PCM1 PCSK4 PCSK5 PCSK6 PCSK9 PDCD10 PDCD6 PDCD6IP PDE2A PDGFA PDGFB PDIA3
PDIA4 PDX1 PDZD11 PECAM1 PEX1 PEX10 PEX12 PEX14 PEX16 PEX19 PEX2 PEX26 PEX3 PEX5 PEX5L PEX6 PEX7 PF4 PFN1 PGAP1 PHAX PHETA1 PHETA2 PHIP PI4K2A
PICALM PICK1 PIK3C2A PIK3C3 PIK3CD PIK3CG PIK3R1 PIK3R4 PIKFYVE PINX1 PIP5K1A PIP5K1C PKD1 PKD2 PKDREJ PLA2G3 PLCD4 PLCG2 PLD2 PLEK PLEKHA8 PLG PML PMPCA PMPCB
PNP PNPT1 POFUT3 POLA2 POLDIP3 POLR2D POU1F1 POU2F2 PPBP PPFIA1 PPFIA2 PPFIA3 PPFIA4 PPIA PPP1R10 PPP3CA PPP3CB PPT1 PPY PREB PRICKLE1 PRIMA1 PRKAA2 PRKAB2 PRKAG2
PRKCE PRKCI PRKCZ PRKD1 PRKG2 PROS1 PRSS12 PSAP PSEN1 PSRC1 PTCH1 PTK2 PTPRC PTPRN PTTG1IP PUM1 RAB10 RAB11A RAB11B RAB11FIP1 RAB11FIP2 RAB11FIP3 RAB11FIP5 RAB12 RAB13
RAB14 RAB15 RAB17 RAB18 RAB19 RAB1A RAB1B RAB20 RAB21 RAB22A RAB24 RAB25 RAB26 RAB27A RAB27B RAB29 RAB2A RAB2B RAB30 RAB31 RAB32 RAB33A RAB33B RAB34 RAB35
RAB36 RAB37 RAB38 RAB39A RAB39B RAB3A RAB3B RAB3C RAB3D RAB3GAP2 RAB3IP RAB40A RAB40AL RAB40B RAB40C RAB41 RAB42 RAB43 RAB4A RAB4B RAB5A RAB5B RAB5C RAB6A RAB6B
RAB6C RAB7A RAB7B RAB8A RAB8B RAB9A RAB9B RABGEF1 RABL2A RABL2B RABL3 RAE1 RALA RAMP1 RAMP2 RAMP3 RAN RANBP1 RANBP17 RANBP2 RANBP3 RANBP3L RANGRF RAPGEF4 RASEF
RASGRP1 RASSF9 RBM15B RBM22 RBM8A RBPJ RBSN REEP2 RER1 RERE RFFL RFTN1 RGP1 RGPD1 RGPD2 RGPD3 RGPD4 RGPD8 RGS14 RHOB RHOBTB3 RHOD RHOT1 RHOT2 RIC1
RILP RILPL1 RILPL2 RIMS1 RIMS2 RIMS3 RIMS4 RINT1 RITA1 RNF126 RNF19B RNPS1 ROPN1B RP2 RPAIN RPGR RPH3A RPH3AL RPL10 RPL10A RPL11 RPL12 RPL13 RPL13A RPL14
RPL15 RPL18 RPL18A RPL19 RPL21 RPL22 RPL23 RPL23A RPL24 RPL26 RPL26L1 RPL27 RPL27A RPL28 RPL29 RPL3 RPL30 RPL31 RPL32 RPL34 RPL35 RPL35A RPL36 RPL36A RPL37
RPL37A RPL38 RPL39 RPL3L RPL4 RPL41 RPL5 RPL6 RPL7 RPL7A RPL8 RPL9 RPLP0 RPLP1 RPLP2 RPN1 RPN2 RPS10 RPS11 RPS12 RPS13 RPS14 RPS15 RPS15A RPS16
RPS17 RPS18 RPS19 RPS2 RPS20 RPS21 RPS23 RPS24 RPS25 RPS27 RPS27A RPS28 RPS29 RPS3 RPS3A RPS4X RPS4Y1 RPS5 RPS6 RPS7 RPS8 RPS9 RPSA RRS1 RSRC1
RTN2 RTP3 RTP4 RYR1 RYR2 S100A12 S100A13 SAMM50 SAR1A SAR1B SARNP SCAMP1 SCAMP2 SCAMP3 SCAMP5 SCARB2 SCFD1 SCG2 SCG3 SCG5 SCIN SCRIB SCRN1 SCRN2 SCRN3
SCYL1 SCYL2 SDAD1 SDCBP SDCBP2 SDF4 SEC11A SEC11C SEC13 SEC22A SEC22B SEC22C SEC23A SEC23B SEC23IP SEC24A SEC24B SEC24C SEC24D SEC31A SEC61A1 SEC61B SEC61G SEC62 SEC63
SEH1L SELENOS SELP SERAC1 SERPINA1 SERPINE1 SERPINE2 SERPINF2 SERPING1 SET SGSM2 SGSM3 SH3D19 SH3GL2 SHROOM2 SIL1 SIX2 SIX3 SLBP SLC11A1 SLC17A7 SLC17A9 SLC18A2 SLC18A3 SLC22A17
SLC22A2 SLC25A10 SLC25A12 SLC25A13 SLC25A14 SLC25A15 SLC25A20 SLC25A24 SLC25A30 SLC25A32 SLC25A33 SLC25A37 SLC25A6 SLC30A6 SLC30A8 SLC32A1 SLC38A2 SLC44A4 SLC5A7 SLC6A1 SLC6A11 SLC6A12 SLC6A13 SLC8A1 SLC8A3
SLC8B1 SLIT1 SLN SLU7 SMAD2 SMDT1 SMG1 SMG5 SMG6 SMG7 SMPD3 SMURF1 SNAP23 SNAP25 SNAP29 SNAPIN SNCA SNCG SNF8 SNPH SNUPN SNX1 SNX11 SNX13 SNX15
SNX16 SNX17 SNX18 SNX19 SNX2 SNX27 SNX3 SNX33 SNX4 SNX5 SNX6 SNX8 SNX9 SOD1 SORL1 SORT1 SPAG9 SPARC SPAST SPCS1 SPCS2 SPCS3 SPDL1 SPESP1 SPG7
SPICE1 SPIRE1 SPIRE2 SPRN SPRY1 SPRY2 SPTBN1 SPTBN5 SQSTM1 SRCIN1 SRGN SRP14 SRP19 SRP54 SRP68 SRP72 SRP9 SRPRA SRPRB SRRM1 SRSF1 SRSF10 SRSF11 SRSF12 SRSF2
SRSF3 SRSF4 SRSF5 SRSF6 SRSF7 SRSF9 SSNA1 SSR1 SSR2 SSR3 SSR4 SSX2IP STAM STAM2 STAP1 STAR STARD3 STAT3 STEAP2 STEAP3 STK25 STOML2 STON2 STRADA STRADB
STX10 STX11 STX12 STX16 STX17 STX18 STX19 STX1A STX1B STX2 STX3 STX4 STX5 STX6 STX7 STX8 STXBP1 STXBP2 STXBP3 STXBP4 STXBP5 STXBP5L STYX SUN2 SURF4
SVBP SYCN SYK SYN1 SYN2 SYN3 SYNDIG1 SYNE1 SYNE2 SYNGR1 SYNGR2 SYNJ1 SYNRG SYS1 SYT1 SYT10 SYT11 SYT12 SYT13 SYT14 SYT16 SYT17 SYT2 SYT3 SYT4
SYT5 SYT6 SYT7 SYT8 SYT9 SYTL1 SYTL2 SYTL3 SYTL4 SYTL5 TACR2 TAOK2 TAP1 TAP2 TAPBP TBC1D10A TBC1D10B TBC1D10C TBC1D14 TBC1D17 TBC1D20 TBC1D5 TBX3 TC2N TCF7L2
TESC TEX261 TF TGFB1 TGFB2 TGFB3 TGFBRAP1 TGS1 TH THBS1 THOC1 THOC2 THOC3 THOC5 THOC6 THOC7 TIMM10 TIMM10B TIMM13 TIMM17A TIMM17B TIMM21 TIMM22 TIMM23 TIMM44
TIMM50 TIMM8A TIMM8B TIMM9 TIMP1 TINAGL1 TLK1 TLN1 TLR2 TMCO6 TMED10 TMED2 TMED9 TMEM115 TMEM165 TMEM201 TMEM79 TMF1 TMSB4X TNF TNFAIP2 TNFSF13B TNP2 TNPO1 TNPO2
TNPO3 TOB1 TOM1 TOM1L1 TOM1L2 TOMM20 TOMM20L TOMM22 TOMM34 TOMM40 TOMM5 TOMM6 TOMM7 TOMM70 TOR1A TP53 TPCN2 TPR TRAF3IP2 TRAK1 TRAK2 TRAM1 TRAPPC1 TRAPPC10 TRAPPC2
TRAPPC2L TRAPPC4 TRAPPC8 TRDN TREM1 TRIM27 TRIM36 TRIM72 TRIM9 TRIP11 TRNT1 TRPM1 TRPS1 TRPV4 TRPV5 TSC1 TSC2 TSG101 TSNARE1 TSPO TSPOAP1 TST TTC21B TTN TUBA1A
TUBA1B TUBA1C TUBA4A TUBB TXLNA TXNDC5 TXNIP TYRO3 U2AF2 UBA52 UBB UBC UBE2O UBE2Q1 UCHL1 UCP1 UCP2 UCP3 UGT8 UNC13A UNC13B UNC13C UNC13D UNC93B1 UPF1
UPF2 UPF3A UPF3B USE1 USO1 USP6NL UVRAG UXT VAMP1 VAMP2 VAMP3 VAMP4 VAMP5 VAMP7 VAMP8 VAPA VAPB VCL VCP VEGFA VEGFB VEGFC VEGFD VGF VIP
VIPAS39 VMP1 VPS11 VPS13A VPS13C VPS13D VPS16 VPS18 VPS25 VPS26A VPS26B VPS26C VPS28 VPS29 VPS35 VPS35L VPS36 VPS37A VPS37B VPS37C VPS37D VPS39 VPS41 VPS45 VPS4A
VPS4B VPS51 VPS53 VPS54 VTA1 VTCN1 VTI1A VTI1B VWF WAS WASHC1 WASHC2A WASHC2C WASHC4 WASHC5 WASL WDFY3 WDFY4 WDR1 WDR19 WDR35 WFS1 WHAMM WNT7A WRN
XBP1 XCL1 XCR1 XPO1 XPO5 XPO6 XPO7 XPOT YKT6 YWHAB YWHAE YWHAG YWHAH YWHAQ YWHAZ ZC3H11A ZC3H3 ZDHHC3 ZFAND2B ZFAND6 ZFYVE16 ZFYVE9 ZNF384 ZP2 ZP3
ZP4 ZW10 ZWINT

Gene list: establishment of localization in cell
The directed movement of a substance or cellular entity, such as a protein complex or organelle, to a specific location within, or in the membrane of, a cell. (Gene Ontology, GO_0051649)
Link: http://amigo.geneontology.org/amigo/term/GO:0051649
